Organism: Homo sapiens
Source: ChEA3 tissue library, liver
Content: genes co-expressed with the factor in samples of this tissue

Co-expressed genes (300):
WDR24, PRPF31, GFER, NAA60, SPNS1, JMJD8, SNF8, CCNQ, RPS6KB2, PCBP1, EIF6, MBLAC1, COG7, PPP1R35, MYG1, RNF126, NUBP2, ZBTB45, GPS2, SRA1, TOMM40, EEF1D, PMM2, SLC68A1, LBX2,
C6orf47, NEURL4, NOL12, MRPS2, RP11-551L14.8, PELI3, TSPEAR, SMIM26, IQCC, LINC03124, OVCA2, TEN1, DUS2, TMEM258, FADD, RAB3A, RIOX1, E4F1, ATG101, PCBP2, VPS51, RITA1, RNF26, PYY2, RPL13AP25,
NSFL1C, AC093724.2, MANEAL, RP11-574E24.3, PFN1P6, SDHAP1, POLDIP2, RP11-23J9.6, STRIP1, VPS11, RPL12P14, RP11-434D12.1, PFN1P4, SPDYE12, FAM86EP, ZNF593, RP11-236F9.2, RP11-81A22.5, FAM86HP, BCL7C, OGFOD2, PTCHD3P1, FAM238B, CHFR, FBP2,
ZNF174, NCOR1P1, RP11-69H7.2, EEF1DP2, RP11-1281K21.2, AP000347.4, RAB28P5, RP11-407P15.1, ZSWIM9, SLC4A2, FKBP4, RP11-795F19.5, RP11-741G21.1, AMPD2, NUS1P2, RPL23AP51, LA16C-306E5.2, PPP1R2P2, AC018804.6, MED28P7, PFN1P3, CHRNB2, ABHD16A, RP11-260N14.1, WASHC2FP,
RP11-392E22.5, FAM86B3P, SLC12A5, NUP210P3, RPS21P4, RP11-106M3.2, RP11-475I24.9, INCA1, SCGB1A1, GAPDHS, EOLA2, CTD-2666L21.1, IFITM4P, CATSPERZ, SMURF2P1, AC018735.1, ENPP7P4, RP11-212P7.1, AF011889.5, AC213203.1, BRD3OS, ZBTB45P1, RNF2P1, LDC1P, AC005779.2,
DUXAP8, RP11-303G3.6, RP11-403I13.9, NKX6-2, ADAD2, FAM25A, FADS2B, ENPP7P1, RP11-25H11.1, H3P4, KRT4, HCG22, RPL13AP7, TSSK1B, PCBP2P1, API5P2, RP11-763B22.3, THAP3, RP11-369J21.13, GLUD1P6, RP11-496H1.1, RP11-1221G12.2, FBXW10B, AC007228.8, XX-FW81066F1.2,
HSFY2, RP11-55J15.2, RP11-96L14.7, HNRNPA1P7, RP11-84A14.6, RP11-15B24.3, RP11-343C2.9, SPINK7, CTC-250P20.2, BMS1P22, RP11-343C2.7, FAM238A, RP4-614O4.11, HMGN2P28, RPL13P6, TMEM102, RP11-697N18.3, RP11-322E11.6, C1QTNF9B, BMS1P21, BP-2171C21.2, KIAA1614, HNRNPCP2, RP11-157L3.6, RP11-403I13.4,
CENPBD1P, ZNF705EP, RPL23AP34, TMEM191B, CTC-490E21.12, CARHSP1, AC010642.2, CLCP1, TRIM26BP, CTD-2285G11.1, FAM91A3P, C3orf80, CLCA4, RP11-342A23.1, RP11-848G14.2, IDI2, CTD-2547E10.6, CCDC179, OR6M3P, OR2A1, RP11-508N22.9, POMT1, CFAP410, ZBTB45P2, ST13P5,
RP5-937E21.8, RP13-210D15.4, RP11-141C7.5, RP11-346J10.2, RP5-1065J22.4, MIPEPP3, PSPC1P1, AC007389.1, TSGA10IP, ST3GAL1P1, DEFB109D, RP11-727A23.1, CALML3, ERVMER34-1, ZFP92, SLC6A21P, RP3-465N24.5, CPSF1P1, RP11-43F13.1, GPR79P, OR5AK1P, WASHC2EP, UBE2L2, RP11-382B18.5, CLDN34,
ZNF883, HMGN2P27, RP11-74C1.2, LMAN1L, RP11-77K12.5, LINC02881, RP11-23J9.7, SLX1B, RP11-402G3.3, FAM25BP, PGBD4P3, LRRC77P, BEND3P1, CCL27, RP11-435F17.3, C5orf67, R3HDM2, KRTAP5-2, MICE, PLA2G15, AL365273.1, IMPA1P1, TPBGL, RP11-505K9.4, HMGN2P38,
ZNF705A, MUC22, ENPP7P7, RP11-10G12.2, PSMB3P2, RP11-100G15.12, RP11-330M2.4, ESRRAP2, HMGB3P20, AC098826.5, OFD1P6Y, MAZ, CTC-312O10.2, NUPR2, GCSHP3, MYADML2, OR7E47P, DEFB109B, AC000095.12, PDE4DIPP4, CTD-2313N18.7, RP11-123K3.4, KCNIP2, CFAP99, SNX18P26,
H3-7, AC144568.4, AC023908.1, RP11-6B6.3, DYNLRB2, VMA12, CRNN, RP11-307N16.6, AC073135.8, CICP6, OR5AK2, MATN1, RP11-274B21.13, ANKRD7, RP11-73B2.6, AC243587.1, HMGN2P5, AC130709.1, GLUD1P3, MRPL35P3, CTD-2207L17.1, RP3-454G6.2, RP1-302G2.5, SIGLEC22P, BMS1P7

Transcription factor: ZNF205 (zinc finger protein 205)
